TAK1 (mitogen-activated protein kinase kinase kinase 7)
Homo sapiens, KEA3, The Kinase Library library

Content: substrates predicted from peptide-array kinase motifs

Predicted substrates (844):
AANAT AATF ABCA8 ABI1 ABL1 ABLIM2 ACOT1 ACOT2 ACTA1 ACTA2 ACTB ACTC1 ACTG1 ACTG2 ACTN4 ADARB1 ADCY2 ADIPOR1 ADNP ADRA1A AFAP1 AFAP1L1 AGGF1 AGMO AHNAK
AIP AKR1B1 AKR1B10 AKR1B15 ALDOB AMOT ANAPC5 ANK2 ANLN ANXA1 AP2B1 APEH ARAP3 ARCN1 ARHGAP17 ARHGAP18 ARHGAP21 ARHGAP25 ARHGAP26 ARHGAP42 ARHGAP45 ARHGDIB ARMC1 ARPC4 ARPC4-TTLL3
ARVCF ASAP1 ASIC2 ATF2 ATF4 ATG4B ATM ATP2A1 ATP2A2 ATP2A3 ATP2B1 ATRX ATXN3 AURKA BAD BAHD1 BAIAP2 BAIAP2L1 BANK1 BAP1 BAX BBX BCAR3 BCLAF1 BIRC5
BLM BLVRA BORA BRAF BRD1 BRSK2 BUB1 BUD13 CABLES1 CAMK2A CAPN1 CAPN13 CAPN2 CAPZB CARD9 CARMIL1 CASKIN1 CASKIN2 CASP3 CASP7 CASR CASS4 CBARP CBL CCDC124
CCDC146 CCDC6 CCDC85C CCDC88A CCKBR CCM2L CCT3 CCT4 CCT6A CD226 CD7 CD99L2 CDC25B CDC42 CDC5L CDCA3 CDCA8 CDK1 CDK11A CDK11B CDK12 CDK13 CDK16 CDK17 CDK5RAP2
CDK9 CDKN2A CDR2L CENPU CEP104 CEP135 CEP170 CEP192 CEP43 CEP97 CFL1 CGN CHAF1B CHCHD3 CHD3 CHEK2 CHMP7 CHP1 CLCC1 CLINT1 CLK1 CLK3 CLK4 CNOT12 COBLL1
COIL COL17A1 COPA CPSF7 CREBBP CRIM1 CRTC1 CSNK2B CSPG4 CTNNA1 CTNNB1 CTNND1 CTTN CYFIP1 CYP2E1 CYP3A4 CYTH2 CYTH3 CYTIP DAP3 DAPK3 DCBLD2 DCLK2 DDX17 DDX27
DENND1A DENND1B DES DIAPH2 DIP2A DIP2B DIP2C DKC1 DLG1 DMWD DNAJC6 DNMBP DOCK10 DOCK7 DSP DTL ECE1 ECT2 EDF1 EEF1A1 EEF1A2 EEF1G EEF2K EGFR EHBP1
EIF2AK2 EIF4EBP1 EIF4G1 ELAVL1 ELF1 ENAH ENG ENO1 ENTR1 EPB41L4B EPHA2 EPHB2 EPS8 EPS8L1 EPS8L2 ERBB2 ERCC6L ERG ESYT1 EVI2A EZR FAM117B FANCD2 FANCI FBXO28
FBXO38 FCER1G FCGR2A FERMT2 FERMT3 FES FGG FHOD1 FLNA FLNC FMNL2 FNBP1L FOXA2 FOXG1 FOXM1 FOXO1 FOXO3 FOXP1 FRAS1 FRK FRMD4B FRYL FSCN1 FTSJ1 FXYD1
FYB1 FYN G6PD GABBR1 GABRB2 GAPDH GAPVD1 GAS2L1 GCLM GCN1 GDI2 GEMIN8 GIPC1 GIPC3 GIT1 GLCCI1 GMNN GMPR2 GPATCH8 GPI GPR37 GPRC5A GRB2 GRIA1 GRIP1
GRK5 GRK6 GSDME GSE1 GTF2F1 HASPIN HBS1L HCK HCN1 HDAC5 HECTD1 HELQ HMBOX1 HNF4A HNRNPA1 HNRNPA1L2 HNRNPA2B1 HNRNPA3 HNRNPL HNRNPR HRAS HS1BP3 HSP90AA1 HSP90AB1 HSP90B1
HSPB1 HSPB8 HUWE1 HYCC2 IL24 IL9R INCENP INSR IRF3 IRS1 IRS2 IRS4 ITGB3 ITGB4 ITGB7 JMJD1C JUN JUNB JUP KANK2 KCNA5 KCND3 KCNJ12 KCNK3 KCNK9
KCNQ1 KHSRP KIAA1217 KIAA1671 KIF14 KIF20A KIF23 KIF26A KIF3A KIF4A KIFC1 KLC3 KMT2A KPNA1 KRT18 LARS1 LATS1 LATS2 LCK LDHA LETM1 LGALS4 LIG4 LIMK2 LIMS1
LMNA LMO7 LPAR1 LRBA LRCH1 LRCH2 LRP2 LRRK2 LTB4R LUC7L2 LUZP1 LYN MAD1L1 MAGEA11 MAP1B MAP1LC3B MAP2K3 MAP3K11 MAP3K7 MAP4 MAP4K2 MAP4K3 MAP4K4 MAP7D3 MAPT
MARK1 MARK2 MARK3 MAZ MBNL1 MBNL2 MC1R MC4R MCM6 MDM4 MICAL3 MICALL2 MIGA2 MINK1 MKI67 MOB1A MOB1B MPHOSPH9 MPRIP MRTFB MSN MSX2 MTCL2 MTMR10 MTOR
MTPN MTSS1 MUC1 MUC16 MVB12B MYBPC2 MYC MYCT1 MYH1 MYH13 MYH14 MYH2 MYH3 MYH4 MYH6 MYH7 MYH9 MYL9 MYO10 MYO18A MYO3A MYO9B MYOM1 MYOM2 NAP1L4
NAV2 NBR1 NCAPD3 NCKAP5L NCOA2 NCOR2 NDRG1 NDRG2 NEB NECTIN4 NEDD1 NEMF NEO1 NES NFATC3 NHERF1 NHSL3 NIN NLGN4X NOL12 NONO NOP2 NOX5 NPM1 NPR1
NR0B2 NR1I2 NR3C1 NR4A1 NR4A2 NR4A3 NRAS NSUN2 NUCB2 NUCLEOLIN NUMB NUMBL NUP35 NUP85 NUP93 OBI1 OBSCN OSBPL10 OSBPL3 OSTF1 OXR1 P2RY14 PA2G4 PABPC1 PACSIN2
PACSIN3 PAG1 PAK2 PAK6 PALM2AKAP2 PARD6B PARK7 PARVA PARVB PASD1 PASK PATJ PCBP1 PCGF2 PDCD10 PDE3A PDE4DIP PDLIM1 PEAR1 PELI1 PFKFB2 PHACTR4 PHF14 PHIP PHLDB2
PHRF1 PI4KA PIK3CG PINK1 PINX1 PIP4K2A PKN1 PKN2 PKN3 PKP1 PKP2 PKP3 PLCG2 PLCH1 PLD1 PLD2 PLEC PLEK PLEKHA5 PLEKHA6 PLEKHA7 PLEKHF2 PLEKHG1 PLEKHH1 PLK4
PLPP1 PLPP2 PLSCR1 PNP POF1B POLD2 POLDIP2 POLR2E POTEE POTEF POTEI POTEJ PPFIBP2 PPM1K PPP1R12A PPP1R14D PPP6R1 PRAG1 PRICKLE1 PRKAA1 PRKACA PRKACB PRKACG PRKCA PRKCD
PRKCE PRKCI PRKCSH PRKCZ PRKX PRMT5 PROSER2 PRPF31 PRPF8 PRPS1 PRPS2 PRR15 PRR5L PRRC2C PRUNE2 PSEN1 PSMG2 PTEN PTMA PTPN14 PTPN18 PTPRD PTPRF PUM1 PUM2
PYM1 RAB10 RAB1A RAB1B RAB30 RAB35 RAB3A RAB3B RAB3C RAB3D RAB3GAP1 RAB44 RAB8A RAB8B RABEPK RAC1 RAC2 RAC3 RACGAP1 RACK1 RAF1 RAI14 RALGAPB RANBP2 RAPH1
RASA1 RASAL3 RASGRP1 RASGRP2 RASGRP3 RAVER1 RB1 RB1CC1 RBM15B RBM33 RBPJ RC3H2 RCHY1 RDX REEP2 REEP3 RELA RELCH REPS1 RERE RET RFX7 RGPD3 RGPD4 RGPD5
RGPD6 RGPD8 RHBDD1 RICTOR RIGI RIMS1 RING1 RNF181 RPL12 RPL15 RPL18 RPL19 RPL4 RPL7 RPS6 RPTOR RRAGC RRAGD RRM1 RRP12 RSRC2 S1PR1 SACK1B SACK1F SACK1H
SAFB2 SAMD14 SAMD9L SAP130 SAPCD2 SASH3 SATB1 SCEL SCN11A SCN1A SCYL1 SDCBP SEC16A SELENBP1 SELPLG SEMA6B SENP3 SETD2 SFPQ SGCA SGK2 SGK3 SH2D4B SH3PXD2A SHOC2
SHROOM4 SIK1 SIK2 SIPA1 SIPA1L1 SIPA1L2 SKP2 SLC12A1 SLC12A2 SLC12A4 SLC12A6 SLC20A2 SLC2A13 SLC38A1 SLC44A2 SLC4A1 SLC4A2 SLC6A3 SLCO3A1 SLMAP SLTM SMAD4 SNAP25 SNRPA1 SNRPC
SNX25 SOCS6 SORBS2 SORBS3 SPAG5 SPAST SPATS2 SPEG SPEN SPIN1 SPIRE2 SPTAN1 SRC SRCAP SRI SRRM2 SRSF2 SSH1 SSH2 SSTR2 STAG2 STARD10 STAT1 STAT2 STK11
STK26 STK3 STK33 STK38 STK38L STK4 STOX1 STRN3 SUN1 SV2B SVIL SYBU SYMPK SYNE2 SYNM SYNRG SYTL1 TACC3 TAGLN2 TAOK1 TAOK2 TARS1 TBC1D4 TBC1D5 TBXA2R
TC2N TENT5D TGFBRAP1 THRAP3 TICRR TIRAP TJP1 TLN1 TLN2 TMEM119 TMEM123 TNIK TNKS TNS1 TNS2 TOP2A TOR1AIP1 TOX4 TP53 TPD52L2 TPI1 TPMT TRA2B TRIOBP TRIP10
TRIP12 TRPM7 TRPV4 TRPV6 TTC7A TTC7B TTF1 TTK TTN TUBA1A TUBA1B TUBA1C TUBA3C TUBA3D TUBA3E TUBA4A TUBA8 TUBB TUBB2A TUBB2B TUBB4A TUBB4B TUBB6 TUBB8 TUBB8B
TWSG1 TXLNA UBAP2 UBXN1 UBXN4 USP43 USP9X UTP15 UTP25 VAMP5 VAMP7 VCAN VCL VDAC1 VDAC2 VDAC3 VIM VPS37B WDR44 WDR83OS WIPF2 WNK1 WWC3 XIAP XRCC1
XRCC4 XRCC5 YES1 YY1 ZAP70 ZBTB21 ZC3H13 ZCCHC17 ZDHHC8 ZMYM3 ZMYM4 ZNF143 ZNF195 ZNF362 ZNF384 ZNF592 ZNF609 ZNF687 ZSCAN12
